# hereditary sensory and autonomic neuropathy

Organism: Danio rerio
Source: Alliance of Genome Resources disease annotations
Evidence codes: IEA electronic annotation

A neuropathy characterized by axonal atrophy and degeneration, exclusively or predominantly affecting the sensory neurons, and variable autonomic dysfunction that has material basis in an inherited mutation. Loss of pain and temperature sensation is an early and predominant, but not universal, symptom.

Associated genes (10):
- cct4 (chaperonin containing TCP1, subunit 4 (delta)): implicated via orthology, IEA based on Cct4 (Rno)
- dnmt1 (DNA methyltransferase 1): implicated via orthology, IEA based on DNMT1 (Hsa)
- kif1aa (kinesin family member 1Aa): implicated via orthology, IEA based on KIF1A (Hsa)
- kif1ab (kinesin family member 1Ab): implicated via orthology, IEA based on KIF1A (Hsa)
- ntrk1 (neurotrophic tyrosine kinase, receptor, type 1): implicated via orthology, IEA based on NTRK1 (Hsa)
- prdm12a (PR domain containing 12a): implicated via orthology, IEA based on PRDM12 (Hsa)
- prdm12b (PR domain containing 12b): implicated via orthology, IEA based on PRDM12 (Hsa)
- sptlc1 (serine palmitoyltransferase, long chain base subunit 1): implicated via orthology, IEA based on Spt-I (Dme)
- wnk1a (WNK lysine deficient protein kinase 1a): implicated via orthology, IEA based on WNK1 (Hsa)
- wnk1b (WNK lysine deficient protein kinase 1b): implicated via orthology, IEA based on WNK1 (Hsa)

Further genes annotated to more specific terms (15):
- sptlc2a (serine palmitoyltransferase, long chain base subunit 2a)
- zfhx2 (zinc finger homeobox 2)
- elp3 (elongator acetyltransferase complex subunit 3)
- sptlc3 (serine palmitoyltransferase, long chain base subunit 3)
- tecpr2 (tectonin beta-propeller repeat containing 2)
- ngfa (nerve growth factor a (beta polypeptide))
- cct5 (chaperonin containing TCP1, subunit 5 (epsilon))
- sptlc2b (serine palmitoyltransferase, long chain base subunit 2b)
- ngfb (nerve growth factor b (beta polypeptide))
- elp1 (elongator acetyltransferase complex subunit 1)
- rfc1 (replication factor C (activator 1) 1)
- atl3 (atlastin 3)
- dst (dystonin)
- atl1 (atlastin GTPase 1)
- retreg1 (reticulophagy regulator 1)

Identifier: DOID:0050548
Synonyms: congenital sensory neuropathies; congenital sensory neuropathy; hereditary sensory and autonomic neuropathies; hereditary sensory neuropathies; hereditary sensory neuropathy; hereditary sensory radicular neuropathy
Parent terms: is a polyneuropathy; is a neuropathy; is a Nervous System Heredodegenerative Disorders; is a Nervous System Malformations
Child terms with annotated genes: autosomal recessive sensory neuropathy with spastic paraplegia (1); hereditary sensory and autonomic neuropathy type 5 (2); congenital insensitivity to pain with anhidrosis (1); cerebellar ataxia, neuropathy, and vestibular areflexia syndrome (1); hereditary sensory and autonomic neuropathy type 6 (1); hereditary sensory and autonomic neuropathy type 8 (2); hereditary sensory and autonomic neuropathy type 2 (5); hereditary sensory and autonomic neuropathy type 1 (7); Marsili syndrome (1); hereditary sensory and autonomic neuropathy type 9 (1); familial dysautonomia (2)
